sympathetic neuron axon guidance
Homo sapiens, Gene Ontology annotations

The chemotaxis process that directs the migration of a sympathetic neuron axon growth cone to a specific target site in response to a combination of attractive and repulsive cues.

Identifier: GO:0097492
Synonyms: sympathetic neuron axon pathfinding
Parent terms: is a axon guidance
Aspect: biological process
Evidence codes: IEA electronic annotation

Genes annotated directly: involved in, IEA (4):
- ECE1 (endothelin converting enzyme 1)
- EDNRA (endothelin receptor type A)
- PLXNA4 (plexin A4)
- EDN1 (endothelin 1)
